# chr9 134849298 134850807

Organism: Homo sapiens
Source: miEAA, miRBase Cluster precursor

microRNAs (7):
hsa-mir-3689b, hsa-mir-3689d-2, hsa-mir-3689d-1, hsa-mir-3689a, hsa-mir-3689c, hsa-mir-3689f, hsa-mir-3689e
